GST N
Homo sapiens, Enrichr library Pfam Domains 2019

Set type: genes whose proteins contain a domain or belong to a family
Resource: https://pfam.xfam.org/

Genes (15):
- GSTP1 (glutathione S-transferase pi 1)
- GSTT2B (glutathione S-transferase theta 2B)
- GSTM5 (glutathione S-transferase mu 5)
- HPGDS (hematopoietic prostaglandin D synthase)
- GSTM3 (glutathione S-transferase mu 3)
- GSTA4 (glutathione S-transferase alpha 4)
- GSTA1 (glutathione S-transferase alpha 1)
- GSTA5 (glutathione S-transferase alpha 5)
- GSTT2 (glutathione S-transferase theta 2 (gene/pseudogene))
- GSTA2 (glutathione S-transferase alpha 2)
- EEF1G (eukaryotic translation elongation factor 1 gamma)
- GSTM4 (glutathione S-transferase mu 4)
- GSTA3 (glutathione S-transferase alpha 3)
- GSTM1 (glutathione S-transferase mu 1)
- GSTM2 (glutathione S-transferase mu 2)
